# PMC7825356-8844261.f3.docx-48-EN2 EN2

Organism: Homo sapiens
Source: Enrichr library Rummagene transcription factors
Set type: gene sets mined from supplementary tables of open-access papers
Resource: https://rummagene.com/

Genes (51):
MMP24 NAA30 CAVIN4 COX20 PTPN3 PTPN11 SNX11 ENDOD1 DNAJC3 ADCYAP1R1 CYP11B2 RFFL SERBP1 ARHGAP11A FAM124B C2CD2 KCNE4 EMX1 RBFOX3 IL17D DNAJB13 CCDC32 TRIB3 METTL16 CYP11B1
MRPS21 METTL27 DUS1L GABRB2 ZNF512 TMEM92 PIP4K2A ANO5 FOXP2 SLC7A2 WDFY4 GALNT9 MARCHF8 PTPRT CREB3L2 TRAF7 CLCN5 SLC39A10 CLDND1 ARRDC3 HMGA2 KAT6A POLDIP2 ARPP19 NUP155
EXPH5

Study: PMC7825356
